Gene list: methionine metabolic process (GO:0006555)
Species: Drosophila melanogaster
Database: FlyEnrichr library GO Biological Process 2018
Set type: genes annotated to a Gene Ontology biological process

Genes (9):
Adi1 Ahcy AhcyL1 AhcyL2 CG14882 CG7560 Dark Gnmt Sardh
